Organism: Homo sapiens
Source: ChEA3 tissue library, adipose
Content: genes co-expressed with the factor in samples of this tissue

Co-expressed genes (300):
MAGEA1, DSCR4, IGHV7-40, IGHVII-44-2, GAGE12F, GAGE12G, GAGE12C, GAGE12D, PAGE1, MAGEC2, MAGEA6, GAGE2A, GAGE2E, MAGEA12, CSAG1, GAGE13, CT45A3, MAGEA3, FAM133A, TYRP1, CT45A1, MAGEA2B, PRAME, CSAG2, NPBWR1,
CT45A10, MAGEA11, IGHVII-33-1, MCIDAS, GAGE12J, TUFMP1, TSPY5P, SPANXD, PASD1, CT83, DSCR8, COLEC10, MAGEA10, RP11-167P23.2, RP11-402P6.12, CT45A5, MGAT5B, CTD-2134P3.2, SPANXA1, SPANXA2, CSAG4, RP11-215A19.2, SAGE1, GAGE1, VENTXP5,
MAGEC1, HOMER2P1, PRDM13, MEIOB, KRT81, SPANXB1, RP11-570J4.1, IGHVIII-38-1, NKX2-6, MRPL45P1, COX6CP13, LHX1, TPTE, NEFH, IGHV3-36, CYP26A1, CD44, SPANXC, CYP2S1, DRD2, AC103563.3, RXFP3, MAGEA2, SLC27A6, NKX2-4,
NR1H4, TP53TG3C, TRPA1, UGT3A2, CH17-53B9.2, RP11-114H23.3, TMEM82, NLRP4, RP11-408E5.4, L1CAM, GBX1, CIMIP2C, NPTX1, SSX6P, EEF1A2, FAM8A2P, EN2, TEX13C, TUBA3C, TGM2, PIEZO2, HS6ST3, HTR7, PKM, TDRD9,
ENPP7, GTSF1, MDK, DNER, CT47A7, PLEKHG4B, FBXL21P, RP1-273G13.2, AC005336.5, STMN3, IGHV3-47, AC133551.1, RHOBTB3, GAGE10, SLC25A24P2, CFHR4, RP11-811I15.1, KRT86, RP11-341D18.2, AC103563.4, CEACAM18, STRA6, C1QL1, XAGE1A, NF1P10,
CH17-60O17.1, TFAP2A, BAGE5, RP11-540B6.3, CCNJL, DLK1, OR52E6, CACNG6, ESX1, NPY, TAS2R38, ITGA3, DUX4L35, CXorf49, CXorf49B, RP11-462H3.2, LYPD6B, GABRA2, GAPDHP14, ACY3, ADGRE1, TOX2, ETV4, ABCC4, KRT8P7,
IGHV3-38, HTR2C, SEPTIN4, DGAT2L7P, TNFSF11, AHCYP8, IGHV3-41, MAGEA5P, RP11-411G2.1, ARL14EPL, SSU72P1, PPM1E, AC103563.2, MAP3K9, LZTS1, CELSR1, SNRPCP14, MED15P6, SSX9P, CFAP77, RPS6P8, RP11-540B6.2, AP003385.2, SFRP1, GDF1,
FTLP12, RP11-313M3.1, BAGE2, ITGA2, NBPF6, SYNGR3, OSMR, ENO1, CH17-60O17.11, IGHVII-44-2D, ALX4, CLPSL2, NEUROG2, IGSF3, TUBB, ADRA1D, MAP7D2, HSP90AB1, HS6ST2, QRFPR, CSAG3, OOEP, CTD-3187F8.12, KIF20A, FAM169A,
GAGE12H, PDZD4, LL0XNC01-116E7.4, NOX3, KRT18P58, DEPDC1B, C1QL4, DLL3, B3GNT3, CCNB1, TERT, GBX2, NXF2, RPRML, CTD-2545M3.6, CACNG7, HOXC13, CBX2, NXF2B, CT55, HYOU1, FZD9, FLNA, GINS1, CDC25C,
SLC45A2, F12, CT45A8, CACNG4, APOBEC3B, OR51B4, RAC1P9, HOXD13, HERC2P10, APOBEC3F, AC005102.1, RMI2, HPS3, RP11-368M16.10, RP11-370I10.4, FOXRED2, XAGE2, TOP2A, TEX19, BAZ1B, NFYAP1, HPCAL1, RP11-88I21.1, RNASEH1P1, GABRA3,
RNF212, CT45A9, TDGP1, GRAMD4P4, C4B_2, LMNB1, NBPF4, SIGLEC28P, INAVA, MYPN, KIF4A, IGHV3-42, SEL1L3, RP3-407E4.4, SCG2, CPA4, CTBP2P1, HSPA5, DLK2, RP11-63K6.5, TFAMP1, TPX2, TP53TG3F, DHDH, IGFL1P1,
VANGL2, RP11-536C10.21, IGHV3-35, GZMM, PRNP, KCNH3, NECTIN1, DIAPH3, CCNO, RP11-374M1.10, PDLIM1P3, RP11-1134I14.2, TDRD1, VAT1L, RP11-744K17.8, PDIA4, TCAM1P, CD8B2, GPR156, RP11-402P6.13, RP11-305F5.2, VN1R71P, HJURP, CCDC144NL, KRT8P30

Transcription factor: FOXR2 (forkhead box R2)
